Transcription factor: TP63 (tumor protein p63)
Species: Homo sapiens
Database: ChEA3 tissue library, lymphatic
Content: genes co-expressed with the factor in samples of this tissue

Co-expressed genes (300):
KRT5 COL17A1 DSC3 NTF4 KRT31 SLC27A6 DMRT2 PRL CTD-2105E13.6 AIRE KRT15 DSG3 CST4 CTSV MUC15 S100A14 GKN1 KRT17 HS3ST6 KRT14 SERPINB13 SPINK5 MT4 GAST IVL
CSN2 KRT1 KRT9 KRT38 KRT2 CALML5 ASCL1 KRT16 KRT6A SFN PAX1 KRT79 RHPN1 SPRR1B S100A7 KRTDAP TBATA CARD18 SPRR2G DSG1 CSH1 KRT33B SPRR4 SERPINB12 LGALS7
ZBED2 GPR87 LACRT WFDC5 SLC18A2 SPINK6 SBSN MPPED1 HTR5A DEFB4A SCGB2A2 CCR9 PDYN LIPK KRT77 FOXN1 DIPK1C C11orf16 FATE1 OR10AC1 KRT10 IGFL1 KRT6C NEUROG1 EPHB6
GJB6 IL17REL SCGB1D4 KRT71 ADA KRT32 SLC6A1 CCL25 ABCD3 FAM163A LORICRIN CCK SERPINB7 DEFA6 LZTFL1 MTA3 NKAIN4 PSMB11 SLC46A2 SPRR2D CYP26B1 CDH3 CSN1S1 RAB42 KRTAP19-3
HES3 ST8SIA2 GAS2L1P1 GIP TRIM43 PAFAH2 ENPP3 PRSS16 RP11-83M16.4 IRS4 CALN1 SMPD3 PRKCG FOXG1 NAT14 HAND1 KRT75 FYB2 ADGRG2 STK11IP LCE2B PXYLP1 JPH1 ELOVL4 METAP1
CIB2 PNMA8A PAXIP1 DDR1 LCE2C PKP1 AADACL2 LCE6A ZNF496 SSTR3 KRT17P1 LAIR1 ALPK2 CD1B ARMH1 IGHVIII-13-1 SIX2 RNASEH2B RAG2 LY75 FOXI1 CD1E COL27A1 EPX GSX1
EDDM3B STOX1 SPRR1A CNTNAP2 KRT6B MAL TGM1 IL36A STMN1 IFT80 ADGRB2 DLEU7 FRMD1 CFC1 LCE1A CDCA7 PGGHG TRAV11 EPHA1 RAG1 MYB CCR12P LCE1F OLFM3 HDAC7
MLN INTS1 PITPNM2 PGLYRP4 SOX4 SLC17A8 AC104389.2 TTC7A SSU72L4 ZNF750 KCNIP3 SDR9C7 IKZF2 TCF7 LCE3E GSE1 CD3E GRAP2 SPRR2E SOWAHA RGS10 OR10R1P ADORA2A SLIT1 CAPSL
ZBED5 OR7E122P KRI1 USP20 AC138647.1 DGKA NXPH2 CBFA2T3 AQP3 KRT19P1 RP1-37N7.5 SCGB1D1 LCE2D RP11-432M8.17 SPIDR GAL3ST4 KCNA1 KRT12 HMGN2 PTCRA PRSS58 MMP26 SMIM24 EPHX2 SH3TC1
COX6B2 MACROH2A1 E2F2 SSU72L5 CD8B KRT84 MAPK4 CYP3A4 BHLHE23 FOXD4L3 USP32P1 PRAMEF5 PLEK2 CLCA2 PABPC4L UBXN4 EXOC3L4 TSC22D1 TRBV12-5 AGTR2 TMPO MSH2 LCK ZNF711 MTF2
GABRA1 HIVEP3 LIN28B TERT ANXA8 ARHGEF7 VIPR2 TIA1 UHRF1 GFRA4 DEFA8P DEFA5 RBBP4 MYBPC2 AVP NPFFR2 SMC4 ADAM23 OTOR A2ML1 TOP2A TRBV4-3 PTGDR2 HAO2 MST1R
ATP10B CRIPTO SCAI PAX9 KRTAP3-3 RETREG1 CAMK4 CHRNA3 SSBP2 SCML1 CCSAP CHD4 TTK FBXL12 CD1A ARHGAP33 KLK12 EVPLL IGHV3-57 LBR FOXO6 PHC1 CYMP KDM5D GCNT4
